Gene set: pim2
Organism: Homo sapiens
Source: Harmonizome dataset GeneRIF Biological Term Annotations
Set type: biological term
Association: gene-biological term associations from literature-supported statements describing functions of genes
Measurement: association by literature curation
Pim-2 proto-oncogene, serine/threonine kinase. This gene encodes a protooncogene that acts as a serine/threonine protein kinase. Studies determined the encoded protein functions to prevent apoptosis and to promote cell survival.[provided by RefSeq, Nov 2009] (NCBI Entrez Gene Database, 11040)

Genes (18):
- TNFSF13B (TNF superfamily member 13b)
- API5 (apoptosis inhibitor 5)
- HIF1A (hypoxia inducible factor 1 subunit alpha)
- SERPINA1 (serpin family A member 1)
- AKT1 (AKT serine/threonine kinase 1)
- IL6 (interleukin 6)
- PKM (pyruvate kinase M1/2)
- ERRFI1 (ERBB receptor feedback inhibitor 1)
- NFKB1 (nuclear factor kappa B subunit 1)
- PAX5 (paired box 5)
- EIF4B (eukaryotic translation initiation factor 4B)
- BAD (BCL2 associated agonist of cell death)
- E2F1 (E2F transcription factor 1)
- ATM (ATM serine/threonine kinase)
- PIM2 (Pim-2 proto-oncogene, serine/threonine kinase)
- PIM3 (Pim-3 proto-oncogene, serine/threonine kinase)
- TSC2 (TSC complex subunit 2)
- PIM1 (Pim-1 proto-oncogene, serine/threonine kinase)
